Disease: Muscle Weakness Upper Limb
Species: Homo sapiens
Database: DisGeNET, all sources
UMLS: C1698196
Class: Finding

Score 0.1 to 0.3 (29):
ADAR, EGR2, GARS1, GYG1, LMNA, MPZ, MT-ATP6, NEFH, NF2, PDGFB, POU3F4, SGCG, SMARCB1, SPG7, TTN, YARS1, CYP7B1, SPART, ZFYVE26, NUP62, HSPB8, BSCL2, SUFU, PIEZO2, REEP1,
SH3TC2, MTRFR, FGD4, TTN-AS1
